Organism: Bos taurus
Source: Gene Ontology annotations
Aspect: biological process
Further genes annotated only to more specific terms: 399
Evidence codes: IEA electronic annotation

Genes annotated directly: involved in, IEA (10):
F1MFJ1, FLCN, ITCH, NCOR1, RNF167, SPRED1, SPRED2, SPRED3, WFS1, ZNRF4

GO term: negative regulation of intracellular signal transduction
Any process that stops, prevents or reduces the frequency, rate or extent of intracellular signal transduction.
Identifier: GO:1902532
Synonyms: down regulation of intracellular signal transduction; down regulation of intracellular signaling chain; down-regulation of intracellular signal transduction; down-regulation of intracellular signaling chain; downregulation of intracellular signal transduction; downregulation of intracellular signaling chain
Parent terms: is a negative regulation of signal transduction; is a regulation of intracellular signal transduction
Regulates: negatively regulates intracellular signal transduction
Child terms with annotated genes: negative regulation of TOR signaling (50); negative regulation of intracellular steroid hormone receptor signaling pathway (23); negative regulation of hippo signaling (20); negative regulation of peroxisome proliferator activated receptor signaling pathway (3); negative regulation of cytoplasmic pattern recognition receptor signaling pathway (48); negative regulation of canonical NF-kappaB signal transduction (45); negative regulation of MAPK cascade (71); negative regulation of retinoic acid receptor signaling pathway (1); negative regulation of calcium-mediated signaling (12); negative regulation of small GTPase mediated signal transduction (39); negative regulation of phosphatidylinositol 3-kinase/protein kinase B signal transduction (32); negative regulation of SMAD protein signal transduction (11); negative regulation of stress-activated protein kinase signaling cascade (4); negative regulation of vitamin D receptor signaling pathway (2); negative regulation of protein kinase C signaling (1); negative regulation of nitric oxide-cGMP mediated signal transduction (1); negative regulation of cAMP/PKA signal transduction (20); negative regulation of phospholipase C/protein kinase C signal transduction (3); negative regulation of endoplasmic reticulum unfolded protein response (8); negative regulation of non-canonical NF-kappaB signal transduction (17); negative regulation of signal transduction by p53 class mediator (20); negative regulation of cell cycle checkpoint (2); negative regulation of hypoxia-inducible factor-1alpha signaling pathway (1); negative regulation of SREBP signaling pathway (2); negative regulation of intrinsic apoptotic signaling pathway (45)
